# primary lung bud formation

Organism: Rattus norvegicus
Source: Gene Ontology annotations
Aspect: biological process
Evidence codes: ISO sequence orthology

The morphogenetic process in which the foregut region specified to become the lung forms the initial left and right buds.

Genes annotated directly (2):
- Hhex (hematopoietically expressed homeobox): acts upstream of or within, ISO
- Rdh10 (retinol dehydrogenase 10): acts upstream of or within, ISO

Identifier: GO:0060431
Synonyms: lung formation
Parent terms: is a morphogenesis of embryonic epithelium; is a animal organ formation; is a epithelial tube branching involved in lung morphogenesis; is a morphogenesis of an epithelial bud
